Organism: Caenorhabditis elegans
Source: Alliance of Genome Resources disease annotations
Evidence codes: IEA electronic annotation

Associated genes (1):
- elt-1 (GATA-type domain-containing protein;Transcription factor elt-1): implicated via orthology, IEA based on GATA4 (Hsa), Gata4 (Mmu)

Disease: atrial heart septal defect 2
An atrial heart septal defect type 2 that has material basis in heterozygous mutation in the GATA4 gene on chromosome 8p23.
Identifier: DOID:0110107
Synonyms: ASD2; Atrial Septal Defect 2
Parent terms: is a autosomal dominant disease; is a atrial heart septal defect
